Relations of Homo sapiens DOLPP1 in curated interaction databases, through Pathway Commons

DOLPP1 interacts with ASS1 (BioGRID) [PMID 26186194]; ATF2 (BIND) [PMID 15546613]; B3GAT1 (BioGRID) [PMID 34079125]; CKAP4 (BioGRID) [PMID 34079125]; CLPP (BioGRID) [PMID 32628020]; DHFR2 (BioGRID) [PMID 34079125]; DSG4 (BioGRID) [PMID 33961781]; E2F1 (BIND) [PMID 11799067]; E2F4 (BIND) [PMID 11799067, 15525513, 15782160]; ELAVL1 (BioGRID) [PMID 19322201]; ELOVL5 (BioGRID) [PMID 34079125]; EMD (BioGRID) [PMID 34079125]; ERGIC1 (BioGRID) [PMID 34079125]; H2BC9 (IntAct/BioGRID) [PMID 30021884]; HEPHL1 (IntAct/BioGRID) [PMID 26186194, 28514442, 33961781]; HSD17B11 (BioGRID) [PMID 34079125]; HSD3B7 (BioGRID) [PMID 34079125]; JUN (BIND) [PMID 15546613]; LAMP2 (BioGRID) [PMID 34079125]; LAMP3 (BioGRID) [PMID 34079125]; LNPK (BioGRID) [PMID 34079125]; LRRC15 (IntAct/BioGRID) [PMID 26186194, 28514442, 33961781]; LRRC59 (BioGRID) [PMID 34079125]; LYG2 (IntAct/BioGRID) [PMID 26186194, 28514442, 33961781]; MARCKS (BioGRID) [PMID 34079125].
DOLPP1 interacts with MECP2 (BIND) [PMID 14633992]; NCOR1 (BIND) [PMID 15729358]; NCOR2 (BIND) [PMID 15729358]; PANX1 (BioGRID) [PMID 34079125]; PIAS2 (BIND) [PMID 15580267]; PKP3 (BioGRID) [PMID 26186194, 33961781]; PLD3 (BioGRID) [PMID 35007762]; POLR2A (BIND) [PMID 15899964]; PRKCB (IntAct/BioGRID) [PMID 31980649]; RAB2A (BioGRID) [PMID 34079125]; RAB35 (BioGRID) [PMID 34079125]; RAB5C (BioGRID) [PMID 34079125]; RBL2 (BIND) [PMID 15525513]; REEP5 (BioGRID) [PMID 34079125]; RHOB (BioGRID) [PMID 34079125]; RPN1 (BioGRID) [PMID 34079125]; RPN2 (BioGRID) [PMID 34079125]; SEC61B (BioGRID) [PMID 34079125]; SEC62 (BioGRID) [PMID 34079125]; SELENBP1 (IntAct/BioGRID) [PMID 26186194, 28514442, 33961781]; SSR1 (BioGRID) [PMID 34079125]; STX7 (BioGRID) [PMID 34079125]; SYNE3 (BioGRID) [PMID 34079125]; TAF1 (BIND) [PMID 15899964]; TCTN2 (IntAct/BioGRID) [PMID 26638075].
DOLPP1 interacts with TCTN3 (IntAct/BioGRID) [PMID 26638075]; TGOLN2 (BioGRID) [PMID 35696571]; TMT1A (BioGRID) [PMID 34079125]; TRIM67 (BioGRID) [PMID 36215168]; VSIG8 (IntAct/BioGRID) [PMID 26186194, 28514442, 33961781].